PMC5309878 F3
Homo sapiens, Enrichr library PFOCR Pathways 2023

Study: PMC5309878
Set type: genes read from a pathway figure of a published paper
Resource: https://pfocr.wikipathways.org/

Genes (10):
CPT2 LCAT LPA LPCAT1 LPCAT2 LPCAT3 LPCAT4 PC PCX PEMT
